# GSK200398A

Organism: Homo sapiens
Source: DSigDB
Evidence: kinase inhibitor profiling, GSK panel

Targets (1):
- ERBB4 (erb-b2 receptor tyrosine kinase 4): -6.98% of control activity at 0.1uM; -4.45% of control activity at 1uM
